HIVEP2 (Homo sapiens): relations recorded in curated interaction databases

HIVEP2 interacts with ANTXR2 (IntAct) [PMID 20711500]; BRWD1 (IntAct) [PMID 35914814]; BTG3 (IntAct) [PMID 35914814]; BTRC (IntAct/BioGRID) [PMID 19615732, 25900982, 26091241, 28514442, 33961781]; CAMK2G (IntAct/BioGRID) [PMID 32707033]; CREBBP (BioGRID) [PMID 32238831]; FBXW11 (IntAct/BioGRID) [PMID 19615732, 25332235, 25515538, 28514442, 33961781]; HNRNPL (BioGRID) [PMID 28611215]; LINC01554 (BioGRID) [PMID 30809309]; MTNR1A (IntAct/BioGRID) [PMID 26514267]; NPM1 (BioGRID) [PMID 21822216]; NUP62CL (BioGRID) [PMID 33961781]; OGT (IntAct/BioGRID) [PMID 27705803]; RAC3 (IntAct) [PMID 20195357]; RARA (BioGRID) [PMID 21822216]; RFX1 (HPRD) [PMID 10642512]; RSPH1 (IntAct) [PMID 35914814]; SKP1 (BioGRID) [PMID 33961781]; TLE3 (BioGRID) [PMID 37689310]; TOP3B (BioGRID) [PMID 35748872]; TRIM9 (BioGRID) [PMID 33961781]; VIRMA (BioGRID) [PMID 29507755]; WNK1 (IntAct) [PMID 20936779]; YWHAE (IntAct/BioGRID) [PMID 20936779]; YWHAG (IntAct/BioGRID) [PMID 20936779, 28514442, 33961781, 36931259].
HIVEP2 interacts with YWHAH (IntAct/BioGRID) [PMID 28514442, 33961781, 36931259]; YWHAQ (IntAct/BioGRID) [PMID 28514442, 33961781]; YWHAZ (IntAct/BioGRID) [PMID 20936779, 28514442, 33961781].